Set: adult lymphoma
Species: Homo sapiens
Database: Harmonizome dataset DISEASES Text-mining Gene-Disease Association Evidence Scores
Set type: disease
Association: gene-disease associations from automated text-mining of biomedical literature
Measurement: association by text-mining

Genes (7):
PRDM1, ALK, CD5, NPPA, SMUG1, HRAS, IL6
